microRNA set: signaling receptor activity
Species: Mus musculus
Database: miEAA, miRPathDB GO Molecular function mature

microRNAs (13):
mmu-miR-130b-3p, mmu-miR-378b, mmu-miR-1224-5p, mmu-miR-27a-5p, mmu-miR-1191b-3p, mmu-miR-135a-5p, mmu-miR-3073a-3p, mmu-miR-151-3p, mmu-miR-34b-3p, mmu-miR-186-5p, mmu-miR-3079-5p, mmu-miR-135b-5p, mmu-miR-7650-3p
